CTAGE6 (Homo sapiens): relations recorded in curated interaction databases

CTAGE6 interacts with CTAGE7P (BioGRID) [PMID 33961781]; ECEL1 (BioGRID) [PMID 33961781]; MIA2 (IntAct/BioGRID) [PMID 28514442, 33961781]; MIA3 (IntAct/BioGRID) [PMID 28514442, 33961781].